Organism: Homo sapiens
Source: Enrichr library Enrichr Users Contributed Lists 2020
Set type: gene lists contributed by users
Resource: https://maayanlab.cloud/Enrichr

Genes (122):
RHOT1, TOMM20, SYNJ2BP, EXD2, CKMT1B, RAB11B, PTRH2, MUL1, GPAM, CYB5B, OPA1, APOL1, CYC1, TMEM11, GPD2, TIMM17B, MCL1, ATAD1, OMA1, VDAC3, ARMC1, FBXO17, AGK, NDUFB11, CCDC127,
PTGES2, TMX1, SAMM50, SCCPDH, MFN1, TBC1D15, VPS13A, CUL2, NAPG, PRKCD, CYCS, NDUFB1, PEX13, BCL2L13, CPOX, RHOT2, MBLAC2, SAR1A, RANBP6, BAK1, COX4I1, PMAIP1, MTX3, COMTD1, CHCHD6,
CHCHD3, CISD1, TDRKH, HSDL1, CKMT1A, VDAC1, SCO2, RAB5C, HSPB1, ARMC10, PLD6, FIS1, RAB3A, MTX2, TOMM40, MTX1, C2CD3, CANX, AKAP1, GDAP1, FEM1B, ACSL1, AIFM1, SNAP29, CYB5R3,
NDUFB7, USP30, APOL2, RAB24, SCO1, NDUFB10, MFN2, ATAD3A, SAR1B, COX6C, MFF, ITGA3, HK2, CHCHD2, STARD7, ACSL4, SYBU, CPT1A, DNAJC11, ARMCX3, ABCB8, APOO, NME3, MTFR1, CHCHD2P9,
CMC1, VPS13D, LYST, TRABD, MYO19, ATAD3C, FUNDC2, RAB3D, HK1, NDUFB6, NDUFS5, RAB11A, SARM1, EXOG, ATAD3B, MAVS, VDAC2, OCIAD1, AK2, NDUFA8, SLC25A46, BNIP3

Gene set: OMM Proteome
